Organism: Homo sapiens
Source: Orphanet rare diseases and associated genes

Associated genes (1):
- TPP1 (tripeptidyl peptidase 1): disease-causing germline mutation(s), PMID:32412666 PMID:34733232

Disease: Juvenile CLN2 disease
Identifier: ORPHA:699769
Parent terms: is a CLN2 disease
